# cataract

Organism: Homo sapiens
Source: Enrichr library OMIM Expanded
Set type: genes associated with a disease
Resource: http://www.omim.org/downloads

Genes (123):
- ABHD12 (abhydrolase domain containing 12, lysophospholipase)
- ADCY1 (adenylate cyclase 1)
- ADCY2 (adenylate cyclase 2)
- ADCY5 (adenylate cyclase 5)
- ADORA2A (adenosine A2a receptor)
- ADRB2 (adrenoceptor beta 2)
- AHR (aryl hydrocarbon receptor)
- AIP (AHR interacting HSP90 co-chaperone)
- AKAP13 (A-kinase anchoring protein 13)
- APC (APC regulator of Wnt signaling pathway)
- ARHGEF4 (Rho guanine nucleotide exchange factor 4)
- ARNT (aryl hydrocarbon receptor nuclear translocator)
- AXIN2 (axin 2)
- BEST1 (bestrophin 1)
- BFSP1 (beaded filament structural protein 1)
- BFSP2 (beaded filament structural protein 2)
- BUB1 (BUB1 mitotic checkpoint serine/threonine kinase)
- CAV1 (caveolin 1)
- CAV3 (caveolin 3)
- CCA1 (cataract, congenital, cerulean type, 1)
- CCND1 (cyclin D1)
- CCNP (cyclin P)
- CCV (cataract, congenital, Volkmann type)
- CDK1 (cyclin dependent kinase 1)
- CDX2 (caudal type homeobox 2)
- CEBPA (CCAAT enhancer binding protein alpha)
- CGA (glycoprotein hormones, alpha polypeptide)
- CHMP4B (charged multivesicular body protein 4B)
- CREB1 (cAMP responsive element binding protein 1)
- CREBBP (CREB binding lysine acetyltransferase)
- CRHR1 (corticotropin releasing hormone receptor 1)
- CRYAA (crystallin alpha A)
- CRYAB (crystallin alpha B)
- CRYBA1 (crystallin beta A1)
- CRYBA4 (crystallin beta A4)
- CRYBB1 (crystallin beta B1)
- CRYBB2 (crystallin beta B2)
- CRYBB3 (crystallin beta B3)
- CRYGC (crystallin gamma C)
- CRYGD (crystallin gamma D)
- CRYGS (crystallin gamma S)
- CSNK2A1 (casein kinase 2 alpha 1)
- CSNK2A2 (casein kinase 2 alpha 2)
- CTAA1 (cataract, anterior polar 1)
- CTAA2 (cataract, anterior polar 2)
- CTBP1 (C-terminal binding protein 1)
- CTDP1 (CTD phosphatase 1)
- CTNNB1 (catenin beta 1)
- CTPL1 (cataract, pulverulent (autosomal recessive, early-onset))
- CTPP
- CTRCT25 (Cataract, central pouch-like, with sutural opacities)
- CTRCT35 (cataract, congenital nuclear, autosomal recessive)
- CXCR2 (C-X-C motif chemokine receptor 2)
- DFCTRPS (Deafness, cataract, retinitis pigmentosa, and sperm abnormalities)
- DRD1 (dopamine receptor D1)
- DRD2 (dopamine receptor D2)
- EGFR (epidermal growth factor receptor)
- EP300 (EP300 lysine acetyltransferase)
- EYA1 (EYA transcriptional coactivator and phosphatase 1)
- FLVCR2 (FLVCR choline and putative heme transporter 2)
- FOS (Fos proto-oncogene, AP-1 transcription factor subunit)
- FTL (ferritin light chain)
- FUS (FUS DNA/RNA binding protein)
- FYCO1 (FYVE and coiled-coil domain autophagy adaptor 1)
- GALK1 (galactokinase 1)
- GCNT2 (glucosaminyl (N-acetyl) transferase 2 (I blood group))
- GIPC1 (GIPC PDZ domain containing family member 1)
- GJA3 (gap junction protein alpha 3)
- GJA8 (gap junction protein alpha 8)
- GNAI2 (G protein subunit alpha i2)
- GNAQ (G protein subunit alpha q)
- GNAS (GNAS complex locus)
- GTF2B (general transcription factor IIB)
- HDAC2 (histone deacetylase 2)
- HMGA2 (high mobility group AT-hook 2)
- HNF1A (HNF1 homeobox A)
- HNF1B (HNF1 homeobox B)
- HNF4A (hepatocyte nuclear factor 4 alpha)
- HSF4 (heat shock transcription factor 4)
- HSP90AA1 (heat shock protein 90 alpha family class A member 1)
- IGF1R (insulin like growth factor 1 receptor)
- IQGAP1 (IQ motif containing GTPase activating protein 1)
- JAK1 (Janus kinase 1)
- JAK2 (Janus kinase 2)
- KPNA2 (karyopherin subunit alpha 2)
- LHB (luteinizing hormone subunit beta)
- LHCGR (luteinizing hormone/choriogonadotropin receptor)
- LIM2 (lens intrinsic membrane protein 2)
- MAF (MAF bZIP transcription factor)
- MCOPCT1 (cataract, congenital, with microphthalmia)
- MEN1 (menin 1)
- MIP (major intrinsic protein of lens fiber)
- NCOR2 (nuclear receptor corepressor 2)
- NFKB1 (nuclear factor kappa B subunit 1)
- NHERF1 (NHERF family PDZ scaffold protein 1)
- NR2F1 (nuclear receptor subfamily 2 group F member 1)
- OPA3 (outer mitochondrial membrane lipid metabolism regulator OPA3)
- OPRD1 (opioid receptor delta 1)
- PAX6 (paired box 6)
- PIK3R1 (phosphoinositide-3-kinase regulatory subunit 1)
- PITX3 (paired like homeodomain 3)
- PLAG1 (PLAG1 zinc finger)
- POU2F1 (POU class 2 homeobox 1)
- PPARA (peroxisome proliferator activated receptor alpha)
- PPP2CA (protein phosphatase 2 catalytic subunit alpha)
- PRKACA (protein kinase cAMP-activated catalytic subunit alpha)
- PTGIR (prostaglandin I2 receptor)
- PTK2 (protein tyrosine kinase 2)
- PTPN13 (protein tyrosine phosphatase non-receptor type 13)
- PTPRK (protein tyrosine phosphatase receptor type K)
- PTPRU (protein tyrosine phosphatase receptor type U)
- RELA (RELA proto-oncogene, NF-kB subunit)
- RGS18 (regulator of G protein signaling 18)
- SIX6 (SIX homeobox 6)
- SLC16A12 (solute carrier family 16 member 12)
- SMAD1 (SMAD family member 1)
- SORD (sorbitol dehydrogenase)
- STAT3 (signal transducer and activator of transcription 3)
- TFAP2A (transcription factor AP-2 alpha)
- THRA (thyroid hormone receptor alpha)
- TSHB (thyroid stimulating hormone subunit beta)
- TSHR (thyroid stimulating hormone receptor)
- VIPR1 (vasoactive intestinal peptide receptor 1)
